Organism: Homo sapiens
Source: Enrichr library Virus-Host PPI P-HIPSTer 2020
Set type: human proteins that interact, or are predicted to interact, with a virus or viral protein
Resource: http://phipster.org/

Genes (27):
TERF1, STAT1, PSMC2, YWHAE, YWHAB, YWHAH, PSMD4, ATM, BRCA1, ATP6V1B2, PSMC6, PSMC4, PAICS, ATP5F1A, SRC, YWHAZ, YWHAQ, TAP2, STAT3, VCP, SFN, GRB2, TERF2, RUVBL1, PSMC1,
TK1, YWHAG

Gene set: Human rhinovirus A63 2C
